# response to calcium ion

Organism: Gallus gallus
Source: Gene Ontology annotations
Aspect: biological process
Evidence codes: IEA electronic annotation; ISS sequence or structural similarity

Any process that results in a change in state or activity of a cell or an organism (in terms of movement, secretion, enzyme production, gene expression, etc.) as a result of a calcium ion stimulus.

Genes annotated directly (1):
- CAPN3 (calpain 3): involved in, ISS

Genes annotated directly: involved in, IEA (21):
- THBS1 (thrombospondin 1)
- VPS54 (VPS54 subunit of GARP complex)
- TRPC3 (transient receptor potential cation channel subfamily C member 3)
- ADAM9 (ADAM metallopeptidase domain 9)
- TRPV6 (transient receptor potential cation channel, subfamily V, member 6)
- SLC25A12 (solute carrier family 25 member 12)
- AHCYL1 (adenosylhomocysteinase like 1)
- TNNT2 (troponin T2, cardiac type)
- PEF1 (penta-EF-hand domain containing 1)
- CALM1 (calmodulin 1)
- FGB (fibrinogen beta chain)
- HOMER1 (homer scaffolding protein 1)
- A0A8V0ZUU8
- ITPKA (inositol-trisphosphate 3-kinase A)
- KCNMA1 (potassium calcium-activated channel subfamily M alpha 1)
- PDCD6 (programmed cell death 6)
- SEC31A (SEC31 homolog A, COPII coat complex component)
- ITPR3 (inositol 1,4,5-trisphosphate receptor type 3)
- CAV1 (caveolin 1)
- ANXA11 (annexin A11)
- FGG (fibrinogen gamma chain)

Further genes annotated to more specific terms (37):
- ACER1 (alkaline ceramidase 1)
- ADD1 (adducin 1)
- ADGRV1 (adhesion G protein-coupled receptor V1)
- BRAF (B-Raf proto-oncogene, serine/threonine kinase)
- CALM2 (calmodulin 2)
- CALML3 (calmodulin like 3)
- CARF (calcium responsive transcription factor)
- CASR (calcium sensing receptor)
- CPNE1 (copine 1)
- CPNE2 (copine 2)
- CPNE3 (copine 3)
- CPNE7 (copine VII)
- CPNE8 (copine 8)
- CPNE9 (copine family member 9)
- CRHBP (corticotropin releasing hormone binding protein)
- ECT2 (epithelial cell transforming 2)
- GUCA1A (guanylate cyclase activator 1A)
- GUCA1C (guanylate cyclase activator 1C)
- HPCA (hippocalcin)
- ITPKC (inositol-trisphosphate 3-kinase C)
- KCNH1 (potassium voltage-gated channel subfamily H member 1)
- KCNMB1 (potassium calcium-activated channel subfamily M regulatory beta subunit 1)
- KCNMB2 (potassium calcium-activated channel subfamily M regulatory beta subunit 2)
- KCNMB4 (potassium calcium-activated channel subfamily M regulatory beta subunit 4)
- LGMN (legumain)
- LOC101748755 (copine-5-like)
- MEF2A (myocyte enhancer factor 2A)
- MICU2 (mitochondrial calcium uptake 2)
- MICU3 (mitochondrial calcium uptake family member 3)
- NEUROD2 (neuronal differentiation 2)
- PPIF (peptidylprolyl isomerase F)
- PRKAA2 (protein kinase AMP-activated catalytic subunit alpha 2)
- RASA4B (RAS p21 protein activator 4B)
- RASAL1 (RAS protein activator like 1)
- RYR2 (ryanodine receptor 2)
- SMPD1 (sphingomyelin phosphodiesterase 1)
- TRPM2 (transient receptor potential cation channel subfamily M member 2)

Identifier: GO:0051592
Synonyms: response to Ca2+ ion
Parent terms: is a response to metal ion
Child terms with annotated genes: detection of calcium ion (8); cellular response to calcium ion (32)
